mitral valve stenosis
Homo sapiens, Harmonizome dataset DISEASES Text-mining Gene-Disease Association Evidence Scores

A mitral valve disease that is characterized by the narrowing of the orifice of the mitral valve of the heart. (Human Disease Ontology, DOID_1754)

Set type: disease
Association: gene-disease associations from automated text-mining of biomedical literature
Measurement: association by text-mining

Genes (103):
NPPA SERPINC1 PPBP PDZK1IP1 PRPSAP1 VMAC SELP PF4 NPPB PHF12 PCDH8 MSTO1 PEX12 F2 IGLV1-47 PRAC1 VWF XYLT2 PLAT ADRB1 LATS2 REN SEMA6A SERPINF2 THBD
DUOXA1 AMT CRP SRI PIR NOTCH1 IDS PCLAF ALYREF MINK1 ADM FUT2 MPG TBX2 DCPS CTAG2 LSR ACE PTGIR EVC FUT3 ATF2 ITPR3 HLA-DMA VKORC1
YME1L1 ETV3 PRB3 CDK11A MAP9 DSE APLNR EFNA5 FXYD1 ZNF185 UBAP1 SLC3A2 ITPR1 STAB2 HLA-DQA1 KLK15 ADRB2 GNB1 SLC8A1 SRSF2 NOVA2 CASQ2 UBR5 NOCT HSPA9
CASQ1 PEPD TBX1 CAPN2 RELB IGLV2-14 LDHC RER1 SERPINE1 CILK1 EFS EDN1 ANO1 TKT F3 ATP2A2 EXTL3 IGLV2-8 SLC6A7 FOXO4 IL31RA AMD1 HLA-DPB1 RUNX1T1 VCAM1
MAPK9 AXL LAX1
